GO term: xylosylprotein 4-beta-galactosyltransferase activity
Species: Xenopus laevis
Database: Gene Ontology annotations
Description: Catalysis of the reaction: UDP-galactose + O-beta-D-xylosylprotein = UDP + 4-beta-D-galactosyl-O-beta-D-xylosylprotein.
Identifier: GO:0046525
Synonyms: UDP-galactose:xylose galactosyltransferase activity
Parent terms: is a UDP-galactosyltransferase activity; is a catalytic activity, acting on a glycoprotein
Aspect: molecular function
Evidence codes: IEA electronic annotation

Genes annotated directly (2):
- b4galt7.L (xylosylprotein beta 1,4-galactosyltransferase, polypeptide 7 L homeolog): enables, IEA
- b4galt7.S (xylosylprotein beta 1,4-galactosyltransferase, polypeptide 7 S homeolog): enables, IEA
